# tRNA methyltransferase activity

Organism: Macaca mulatta
Source: Gene Ontology annotations
Aspect: molecular function
Evidence codes: IBA biological aspect of ancestor; IEA electronic annotation

Catalysis of the transfer of a methyl group from a donor to a nucleoside residue in a tRNA molecule. The methyl group can be transfered to the nucleobase or to the ribose group of the nucleoside.

Genes annotated directly (3):
- FTSJ1 (FtsJ RNA 2'-O-methyltransferase 1): enables, IEA
- TRDMT1 (tRNA aspartic acid methyltransferase 1): enables, IEA
- TRMT9B (tRNA methyltransferase 9B (putative)): enables, IEA

Genes annotated directly: enables, IBA (4):
- LCMT2 (leucine carboxyl methyltransferase 2)
- TYW3 (tRNA-yW synthesizing protein 3 homolog)
- TRMT5 (tRNA methyltransferase 5)
- TYW2 (tRNA wybutosine-synthesizing protein 2)

Further genes annotated to more specific terms (25):
- ALKBH8 (alkB homolog 8, tRNA methyltransferase)
- TRMT61A (tRNA methyltransferase 61A)
- TRMT1 (tRNA methyltransferase 1)
- NSUN2 (NOP2/Sun RNA methyltransferase 2)
- METTL8 (methyltransferase 8, tRNA N3-cytidine)
- THUMPD3 (THUMP domain containing 3)
- THUMPD2 (THUMP domain containing 2)
- TRMT13 (tRNA methyltransferase 13 homolog)
- TRMT2B (tRNA methyltransferase 2 homolog B)
- TRMT10A (tRNA methyltransferase 10A)
- TRMT1L (tRNA methyltransferase 1 like)
- TRMT10C (tRNA methyltransferase 10C, mitochondrial RNase P subunit)
- NSUN3 (NOP2/Sun RNA methyltransferase 3)
- TRMT2A (tRNA methyltransferase 2 homolog A)
- TRMT61B (tRNA methyltransferase 61B)
- TRMT11 (tRNA methyltransferase 11 homolog)
- NSUN6 (NOP2/Sun RNA methyltransferase 6)
- TRMT10B (tRNA methyltransferase 10B)
- TRMO (tRNA methyltransferase O)
- METTL2A (methyltransferase 2A, tRNA N3-cytidine)
- TLK2 (tousled like kinase 2)
- METTL1 (methyltransferase 1, tRNA methylguanosine)
- TRMT44 (tRNA methyltransferase 44 homolog)
- TARBP1 (tRNA guanosine 2 -O-methyltransferase TARBP1)
- METTL6 (methyltransferase 6, tRNA N3-cytidine)

Identifier: GO:0008175
Parent terms: is a RNA methyltransferase activity; is a catalytic activity, acting on a tRNA
Child terms with annotated genes: tRNA (uridine) methyltransferase activity (5); tRNA (guanine) methyltransferase activity (12); tRNA (adenine) methyltransferase activity (5); tRNA (cytidine) methyltransferase activity (10)
